thyroid hormone receptor coactivator activity
Homo sapiens, miEAA, miRPathDB GO Molecular function mature

microRNAs (1):
hsa-miR-6795-3p
